Organism: Arabidopsis thaliana
Source: Gene Ontology annotations
Aspect: molecular function
Evidence codes: EXP inferred from experiment; IBA biological aspect of ancestor; IDA direct assay; IEA electronic annotation

Genes annotated directly (1):
- BETA-UP: enables, IDA PMID:11161056; EXP PMID:19413687; IEA; IBA

GO term: beta-ureidopropionase activity
Catalysis of the reaction: N-carbamoyl-beta-alanine + H2O = beta-alanine + CO2 + NH4+.
Identifier: GO:0003837
Parent terms: is a hydrolase activity, acting on carbon-nitrogen (but not peptide) bonds, in linear amides
